Gene set: rRNA binding
Species: Homo sapiens
Database: Harmonizome dataset GO Molecular Function Annotations 2023
Description: Interacting selectively and non-covalently with ribosomal RNA. (Gene Ontology, GO_0019843)
Link: http://amigo.geneontology.org/amigo/term/GO:0019843
Set type: molecular function
Association: gene-molecular function associations from curated gene annotations
Measurement: association by literature curation

Genes (47):
- MTERF4 (mitochondrial transcription termination factor 4)
- CIRBP (cold inducible RNA binding protein)
- NOP53 (NOP53 ribosome biogenesis factor)
- RCC1L (RCC1 like)
- RPL5 (ribosomal protein L5)
- RPS3 (ribosomal protein S3)
- PPAN (peter pan homolog)
- MRPS7 (mitochondrial ribosomal protein S7)
- MRPL18 (mitochondrial ribosomal protein L18)
- RRS1 (regulator of ribosome synthesis 1)
- MRPL11 (mitochondrial ribosomal protein L11)
- RPL11 (ribosomal protein L11)
- ERI1 (exoribonuclease 1)
- MRPL16 (mitochondrial ribosomal protein L16)
- RPL17 (ribosomal protein L17)
- MDM2 (MDM2 proto-oncogene)
- FASTKD2 (FASTK mitochondrial RNA regulator 2)
- ERAL1 (Era like 12S mitochondrial rRNA chaperone 1)
- RPLP0P6 (ribosomal protein lateral stalk subunit P0 pseudogene 6)
- UTP23 (UTP23 small subunit processome component)
- RPS5 (ribosomal protein S5)
- RPL12 (ribosomal protein L12)
- MRPS11 (mitochondrial ribosomal protein S11)
- RPS9 (ribosomal protein S9)
- NPM1 (nucleophosmin 1)
- RPF2 (ribosome production factor 2 homolog)
- GTF3A (general transcription factor IIIA)
- DDX28 (DEAD-box helicase 28)
- MRPS6 (mitochondrial ribosomal protein S6)
- MRPS18C (mitochondrial ribosomal protein S18C)
- DDX21 (DExD-box helicase 21)
- UTP25 (UTP25 small subunit processome component)
- RPS14 (ribosomal protein S14)
- RPLP0 (ribosomal protein lateral stalk subunit P0)
- NGRN (neugrin, neurite outgrowth associated)
- EMG1 (EMG1 N1-specific pseudouridine methyltransferase)
- FASTKD5 (FASTK mitochondrial RNA regulator 5)
- PTCD3 (pentatricopeptide repeat domain 3)
- RBM34 (RNA binding motif protein 34)
- MRPS27 (mitochondrial ribosomal protein S27)
- RPS13 (ribosomal protein S13)
- CAVIN1 (caveolae associated protein 1)
- MRPS18A (mitochondrial ribosomal protein S18A)
- TST (thiosulfate sulfurtransferase)
- SBDS (SBDS ribosome maturation factor)
- MAP3K20 (mitogen-activated protein kinase kinase kinase 20)
- ANG (angiogenin)
